Gene set: atf6
Organism: Homo sapiens
Source: Harmonizome dataset GeneRIF Biological Term Annotations
Set type: biological term
Association: gene-biological term associations from literature-supported statements describing functions of genes
Measurement: association by literature curation
activating transcription factor 6. This gene encodes a transcription factor that activates target genes for the unfolded protein response (UPR) during endoplasmic reticulum (ER) stress. Although it is a transcription factor, this protein is unusual in that it is synthesized as a transmembrane protein that is embedded in the ER. It functions as an ER stress sensor/transducer, and following ER stress-induced proteolysis, it functions as a nuclear transcription factor via a cis-acting ER stress response element (ERSE) that is present in the promoters of genes encoding ER chaperones. This protein has been identified as a survival factor for quiescent but not proliferative squamous carcinoma cells. There have been conflicting reports about the association of polymorphisms in this gene with diabetes in different populations, but another polymorphism has been associated with increased plasma cholesterol levels. This gene is also thought to be a potential therapeutic target for cystic fibrosis. [provided by RefSeq, Aug 2011] (NCBI Entrez Gene Database, 22926)

Genes (35):
ATF4 ATF6 BGLAP BMP2 CCL20 CXCL10 DDIT3 EIF2AK3 EIF2S1 ELL2 EPHX2 ERN1 HSPA5 IL10 LEPR MAP3K5 MAPK1 MBTPS1 MBTPS2 MCL1 MIR199A1 MIR199A2 MMP9 OAS1 ORMDL3
PPP1R15A RHO RTN4 RUNX2 SEL1L SERPINA1 SERPINI1 STARD4 WBP1 XBP1
